Organism: Homo sapiens
Source: miEAA, GO Annotations indirect mature

microRNAs (10):
- hsa-miR-5699-5p
- hsa-miR-124-3p
- hsa-miR-1285-5p
- hsa-miR-5008-5p
- hsa-miR-6847-5p
- hsa-miR-3691-3p
- hsa-miR-4257
- hsa-let-7f-5p
- hsa-miR-1304-3p
- hsa-miR-874-5p

microRNA set: cellular response to vitamin K (GO:0071307)
